Organism: Homo sapiens
Source: KEA3, mentha library
Content: binding partners from mentha

Interacting proteins (53):
CAMK2B, USP19, THOC2, SBDS, ZNF488, KANK2, DACT2, CAPZA2, TTC5, MRPL11, ESRRG, RRAD, GRIN1, GRIN2B, MALT1, ECHS1, SMAD4, IQGAP1, ANLN, IGBP1, STRBP, CAMK2A, DBN1, RCHY1, HSP90AB1,
BCL10, STMN1, PSMB1, DUS1L, CUL3, KRTAP6-1, SIVA1, KRTAP19-3, RBM42, CDC37, TNPO2, SMAD3, DDX11, SMAD2, SYNPO, HSP90AA1, NXF1, TIRAP, MCM7, CAMK2D, FLNA, LRRK2, ARHGAP25, TNPO3, NDUFA8,
NUTF2, TUBG1, ALOX5

Kinase: CAMK2G (calcium/calmodulin dependent protein kinase II gamma)
